microRNA: hsa-let-7f
Species: Homo sapiens
Database: miRecords validated targets

Validated targets (10):
- VIM (vimentin): PMID 18560586
- ASS1 (argininosuccinate synthase 1): PMID 18560586
- KLK6 (kallikrein related peptidase 6): PMID 18627289
- ESM1 (endothelial cell specific molecule 1): PMID 18560586
- EEF1A2 (eukaryotic translation elongation factor 1 alpha 2): PMID 18560586
- FDPS (farnesyl diphosphate synthase): PMID 18560586
- NTS (neurotensin): PMID 18560586
- TFF1 (trefoil factor 1): PMID 18560586
- KIF1A (kinesin family member 1A): PMID 18560586
- KLK10 (kallikrein related peptidase 10): PMID 18627289, 20354523
